Organism: Homo sapiens
Source: Enrichr library Rare Diseases AutoRIF ARCHS4 Predictions
Set type: genes associated with a disease
Resource: https://amp.pharm.mssm.edu/geneshot/

Genes (200):
ABCA2, ADAM11, ADCY1, ADGRB2, ADORA1, AGAP2, AK5, APBA1, APBB1, APLP1, ARHGEF4, ARNT2, ASPNAT, ATP1A3, ATP1B2, ATP2B2, ATP2B3, B3GAT1, BRSK1, BRSK2, BSN, CA11, CABP1, CADM2, CADM3,
CALM1, CALM3, CALY, CAMK2A, CAMK2B, CAMK2N1, CAMKK2, CARNS1, CASKIN1, CCK, CDK5R2, CEND1, CHD5, CHN1, CHRM1, CLIP3, CLSTN3, CNTNAP1, CPLX1, CPLX2, CPNE6, CREG2, DIRAS1, DIRAS2, DLG4,
DLGAP1, DNAJB2, DNAJC6, DNM1, DOCK3, ENO2, EPB41L1, FAIM2, FAM131B, FAM163B, FBXL16, GABBR1, GABBR2, GABRA1, GABRD, GALNT17, GAS7, GDI1, GNAO1, GPRC5B, GRIN1, GRIN2A, HAPLN4, HCN2, HPCA,
HPCAL4, IDS, IQSEC3, JPH3, JPH4, KCNA1, KCNA2, KCNC1, KCNC2, KCNH3, KCNJ4, KCNJ9, KCNQ2, KCNS1, KCNT1, KIAA0513, KIF1A, KIF3C, KIF5A, KNDC1, LGI3, LMTK3, LYNX1, MAP1A, MAPK8IP1,
MAPK8IP2, MAPRE3, MAPT, MBP, MCF2L, MTURN, NAPB, NCDN, NCS1, NDRG2, NDRG4, NFASC, NGEF, NPTX1, NPTXR, NRGN, NRXN2, NYAP1, OLFM1, PACSIN1, PAQR6, PCDHGC5, PDZD4, PEX5L, PHF24,
PHYHIP, PIANP, PLEKHB1, PNMA8B, PPFIA4, PPP2R2C, PREPL, PRKAR1B, PRRT1, PRRT2, PSD, PTGDS, PTPN5, RAB3A, RAB6B, RAP1GAP, RAPGEF4, RASGRF1, RBFOX1, RBFOX3, RIMS3, RP5-1187M17.10, RPH3A, RUNDC3A, SCAMP5,
SCN1B, SCN2A, SCN2B, SEPTIN3, SEPTIN4, SEPTIN5, SLC12A5, SLC17A7, SLC1A2, SLC22A17, SLC25A23, SLC6A1, SLC6A17, SLC6A7, SLC8A2, SNAP25, SNAP91, SNCB, SNPH, SPTBN4, SRCIN1, STMN3, STX1B, STXBP1, SULT4A1,
SV2A, SV2B, SYN1, SYN2, SYNGR1, SYNPR, SYP, SYT1, SYT11, TEF, THRA, TMEM130, TMEM151A, TMEM151B, TMEM235, TMEM59L, TMOD2, TPPP, TUBB4A, UNC13A, UNC5A, VAMP2, VSNL1, YWHAH, ZNF365

Gene list: Convulsions benign familial infantile 1
